endoplasmic reticulum organization
Xenopus laevis, Gene Ontology annotations

A process that is carried out at the cellular level which results in the assembly, arrangement of constituent parts, or disassembly of the endoplasmic reticulum.

Identifier: GO:0007029
Synonyms: endoplasmic reticulum organisation; ER organisation
Parent terms: is a organelle organization; part of endomembrane system organization
Child terms with annotated genes: endoplasmic reticulum membrane fusion (1); protein insertion into ER membrane (21); endoplasmic reticulum tubular network organization (7); endoplasmic reticulum membrane organization (3)
Aspect: biological process
Evidence codes: IEA electronic annotation; ISS sequence or structural similarity

Genes annotated directly (1):
- sptssb.L (serine palmitoyltransferase small subunit B L homeolog): acts upstream of or within, ISS

Genes annotated directly: acts upstream of or within, IEA (4):
- jagn1.L (jagunal homolog 1 L homeolog)
- jagn1.S (jagunal homolog 1 S homeolog)
- sec16a.L (SEC16 homolog A, endoplasmic reticulum export factor L homeolog)
- sec16a.S (SEC16 homolog A, endoplasmic reticulum export factor S homeolog)

Further genes annotated to more specific terms (28):
- atl2.L (atlastin GTPase 2 L homeolog)
- atl2.S (atlastin GTPase 2 S homeolog)
- atl3.L (atlastin GTPase 3 L homeolog)
- bag6.L (BAG cochaperone 6 L homeolog)
- bag6.S (BAG cochaperone 6 S homeolog)
- ccdc47.S (coiled-coil domain containing 47 S homeolog)
- emc1.L (ER membrane protein complex subunit 1 L homeolog)
- emc10.L (ER membrane protein complex subunit 10 L homeolog)
- emc2.L (ER membrane protein complex subunit 2 L homeolog)
- emc2.S (ER membrane protein complex subunit 2 S homeolog)
- emc4.L (ER membrane protein complex subunit 4 L homeolog)
- emc6.S (ER membrane protein complex subunit 6 S homeolog)
- get1.L (guided entry of tail-anchored proteins factor 1 L homeolog)
- get1.S (guided entry of tail-anchored proteins factor 1 S homeolog)
- get3.L (guided entry of tail-anchored proteins factor 3, ATPase L homeolog)
- get3.S (guided entry of tail-anchored proteins factor 3, ATPase S homeolog)
- get4.L (golgi to ER traffic protein 4 L homeolog)
- get4.S (golgi to ER traffic protein 4 S homeolog)
- lnpk.L (lunapark, ER junction formation factor L homeolog)
- lnpk.S (lunapark, ER junction formation factor S homeolog)
- mmgt1.L (membrane magnesium transporter 1 L homeolog)
- mmgt1.S (membrane magnesium transporter 1 S homeolog)
- nomo3.L (NODAL modulator 3 L homeolog)
- tmem147.S (transmembrane protein 147 S homeolog)
- tmem170a.S (transmembrane protein 170A S homeolog)
- ubl4a.S (ubiquitin like 4A S homeolog)
- wdr83os.L (WD repeat domain 83 opposite strand L homeolog)
- zfyve27.L (zinc finger FYVE domain containing 27 L homeolog)
